# congenital muscular dystrophy

Organism: Homo sapiens
Source: Rat Genome Database disease ontology annotations
Evidence codes: IAGP association of genotype and phenotype; ISS sequence or structural similarity

A muscular dystrophy that is characterized by diminished muscle tone (hypotonia), progressive muscle weakness and degeneration (atrophy), abnormally fixed joints, spinal rigidity, and delays in reaching motor milestones such as sitting or standing unassisted.

Genes annotated directly (14):
- INPP5K (inositol polyphosphate-5-phosphatase K): IAGP from ClinVar PMID:25741868
- POMGNT1 (protein O-linked mannose N-acetylglucosaminyltransferase 1 (beta 1,2-)): IAGP from ClinVar; IAGP from ClinVar PMID:25741868; IAGP from ClinVar PMID:28492532
- COL6A3 (collagen type VI alpha 3 chain): IAGP from ClinVar PMID:27854218; ISS from MouseDO
- LMNA (lamin A/C): IAGP from ClinVar PMID:10939567; IAGP from ClinVar PMID:25741868
- TTN (titin): IAGP from ClinVar PMID:25741868
- POMT1 (protein O-mannosyltransferase 1): IAGP from ClinVar PMID:17878207
- POMT2 (protein O-mannosyltransferase 2): IAGP from ClinVar
- LAMA2 (laminin subunit alpha 2): IAGP from ClinVar; IAGP from ClinVar PMID:18700894
- PMS2 (PMS1 homolog 2, mismatch repair system component): IAGP from ClinVar PMID:25741868
- RYR1 (ryanodine receptor 1): IAGP from ClinVar PMID:25741868
- SELENON (selenoprotein N): IAGP from ClinVar PMID:27854218
- CNTNAP1 (contactin associated protein 1): IAGP from ClinVar
- CRPPA (CDP-L-ribitol pyrophosphorylase A): IAGP from ClinVar; IAGP from ClinVar PMID:24033266; IAGP from ClinVar PMID:25741868; 1 more
- NEB (nebulin): IAGP from ClinVar PMID:25741868

Further genes annotated to more specific terms (39):
GOSR2, COL6A2, LARGE1, ATM, DPM3, NOG, ITGA7, LOC126863158, GYS1, BCHE, ELAC2, COL4A1, B4GAT1, CACNB1, HMGCS1, COL6A1, LOC126859784, LOC123864065, LAMA1, POMGNT2, TSPAN1, BET1, FKRP, CELSR1, DOK7,
COL12A1, RXYLT1, GMPPB, AQP4, COL4A2, B3GALNT2, POMK, DAG1, TP53, ACTA1, TRIP4, CHKB, DDX3X, FKTN

Identifier: DOID:0050557
Synonyms: CMD
Parent terms: is a physical disorder; is a muscular dystrophy
Child terms with annotated genes: Walker-Warburg syndrome (22); congenital muscular dystrophy with rapid progression (1); congenital muscular dystrophy with cataracts and intellectual disability (1); megaconial type congenital muscular dystrophy (1); rigid spine muscular dystrophy 1 (6); congenital merosin-deficient muscular dystrophy 1A (7); congenital muscular dystrophy due to integrin alpha-7 deficiency (2); congenital muscular dystrophy due to LMNA mutation (1); congenital myasthenic syndrome 10 (2); muscular dystrophy-dystroglycanopathy (19); MUSCULAR DYSTROPHY, CONGENITAL, WITH OR WITHOUT SEIZURES (1); Congenital Muscular Dystrophy, Davignon-Chauveau Type (1); Collagen VI-related Myopathy (6)
